Gene list: ZNF384 MEL cell line mm9
Species: Mus musculus
Database: Enrichr library ENCODE TF ChIP-seq 2015
Set type: target genes near binding peaks of a transcription factor in ChIP experiments
Resource: http://genome.ucsc.edu/ENCODE/downloads.html

Genes (2000):
1110002L01Rik, 1110028F18Rik, 1110036E04Rik, 1110038B12Rik, 1600020E01Rik, 1600029I14Rik, 1700001G11Rik, 1700016L04Rik, 1700018L02Rik, 1700034H15Rik, 1700047G03Rik, 1700101I11Rik, 1700125G22Rik, 1810034E14Rik, 1810062G17Rik, 2210417A02Rik, 2310011J03Rik, 2310034G01Rik, 2310068J16Rik, 2410002F23Rik, 2700099C18Rik, 2810002D19Rik, 2810403D21Rik, 2810408A11Rik, 2810408M09RIK,
2810454H06Rik, 3110009E18Rik, 4833418N02Rik, 4921531C22Rik, 4930404I05Rik, 4930414N06Rik, 4930447K03Rik, 4930455F16Rik, 4930478L05Rik, 4930503L19Rik, 4930509K18Rik, 4930515G01Rik, 4930547E08Rik, 4930550C14Rik, 4931408D14Rik, 5031434O11Rik, 5031439G07Rik, 5530601H04Rik, 5730403I07Rik, 5730405O15Rik, 5730420D15Rik, 6030458C11Rik, 6230400D17Rik, 9130008F23Rik, 9330182O14Rik,
9430015G10Rik, 9430083A17Rik, 9530027J09Rik, 9530068E07Rik, A330069E16Rik, A4gnt, A630072M18Rik, A930005H10Rik, A930009A15Rik, A930015D03Rik, A930016O22Rik, A930018P22Rik, AA387883, AA986860, Aaas, Aarsd1, Abcb6, Abcb9, Abcc10, Abcg2, Abhd16a, Abhd16b, Abi1, Abi2, Ablim3,
Abraxas2, Acaa2, Acad11, Acat1, Acer2, Acot3, Acox3, Acp6, Acsl4, Actb, Actr3b, Actr8, Acvr2a, Acyp1, Adam17, Adamts10, Adamts6, Adap1, Adat1, Add3, Adgrl1, Adm2, Ado, Adora2b, Adra1a,
ADSS, Aff4, Aftph, Aga, Ager, Ago1, Ago3, Agpat4, Ahctf1, Ahsa2, AI118078, AI316807, AI450353, AI462493, Aicda, Aif1, Aifm1, Prg3, Ak3, Ak4, Akirin2, Aknad1, Akt2, Akt3, Aldh9a1,
Aldoa, Aldoart2, Alg5, Alg9, Alkbh4, Ambra1, Amigo1, Anapc1, Anapc5, Ankrd13a, Ankrd40, Ankrd54, Antxr1, Antxr2, Anxa2, Anxa5, Anxa7, Anxa9, Ap1g1, Ap1m2, Ap1s2, Ap3m1, Apoe, Appl1, Aqp8,
Aqp9, Arcn1, Arhgap15, Arhgap17, Arhgap18, Arhgap25, Arhgap9, Arhgef11, Arhgef40, Arl15, Arl2, Arl2bp, Arl5a, Arl5b, Arl6ip5, Armc6, Armh3, Arpc3, Arpc5l, Arpp19, Arrb2, Arrdc2, Art3, As3mt, Asap1,
Asb4, Asb7, Asf1a, Ash2l, Asl, Asxl1, Asxl2, Atad3a, Atad3aos, Atf7ip, Atg16l1, Atg2a, Atg2b, Atg4b, Atp13a1, Atp1b2, Atp2b4, Atp5f1a, Atp5f1b, Atp6v0a1, Atp6v0d1, Atp6v1a, Atp6v1e1, Atp9a, Atrnl1,
Atxn2, Atxn3, Avl9, AW209491, AW495222, B130034C11Rik, B230217C12Rik, B330016D10Rik, B3galt6, B3gnt2, B4galnt2, B4galt1, Bag4, Banf1, Batf3, BC024582, BC030867, BC065397, BC090627, Bcas2, Bcl10, Bcl11a, Bcl2l1, Bclaf3, Bcorl1,
Bdp1, Bend3, Bex6, Bid, Birc6, Bkgd, Blcap, Blmh, Bltp1, Bltp2, Bltp3a, Blzf1, Bmi1, Bnip3l, Bola2, Borcs7, Bpnt1, Bptf, Brca1, Brpf3, Brwd3, Bsg, Btbd19, Btd, Btf3l4,
Btk, Btnl10, Bvht, C030034I22Rik, C1galt1, C1ra, C1rb, C2cd5, Ca1, Ca12, Cab39l, Cabin1, Cad, Cage1, Cahm, Calcoco1, Calm2, Camkk2, Capn11, Capns1, Carhsp1, Carmil1, Carmil3, Cask, Cass4,
Cast, Catsper2, Cbfb, Cbl, Cbr1, Cbx4, Ccdc116, Ccdc12, Ccdc14, Ccdc141, Ccdc146, Ccdc171, Ccdc22, Ccdc38, Ccdc92, Ccdc93, Ccer2, Ccl2, Ccl27a, Ccl7, Ccnf, Ccnk, Ccpg1, Ccr2, Ccr5,
Ccser2, Cct6a, Cct8, Ccz1, Cd164, Cd180, Cd2ap, Cd52, Cdc14b, Cdc25a, Cdc26, Cdc42bpa, Cdc42bpg, Cdc42ep3, Cdc6, Cdc73, Cdca5, Cdk11b, Cdk17, Cdk2ap1, Cdk5rap3, Cdkal1, Cdkl3, Cdkl5, Cdx1,
Cebpz, Cecr2, Cenpp, Cep41, Cep85, Cfap141, Cfap298, Cfap36, Cfap53, Cfap61, Cfdp1, Cfi, Cfl2, Cflar, Cgnl1, Chac2, Chadl, Chchd1, Chd2, Chd3, Chek1, Chfr, Chkb, Chn1, Chrac1,
Chrm5, Chrna10, Chsy1, Ciao2a, Cib1, Cidea, Cisd3, Ciz1, Ckap2, Cklf, Cks2, Clasp1, Clasrp, Clcf1, Clcn5, Clic4, Clk3, Clspn, Clstn3, Cltc, Cmas, Cmip, Cnot3, Ccr4, Cnppd1,
Cnpy2, Cnpy3, Cnpy4, Cntn6, Commd7, Commd8, Comtd1, Cops8, Copz2, Coq5, Cox6c, Cox7a1, Cox7b, Cpa3, Cpt1c, Cradd, Crb3, Creb3, Crebbp, Crebl2, Crebrf, Creld1, Crisp1, Crisp2, Crk,
Crnkl1, Crocc, Crppa, Cryl1, Csf1r, Csf2rb2, Csgalnact2, Csmd3, Csnk1g3, Csnk2a1, Csrnp1, Cstad, Ctbp2, Ctnna3, Ctnnd1, Ctns, Ctsa, Ctsc, Ctsl, Cux1, Cwc15, Cxcr4, Cxxc1, Cyb5r1, Cygb,
Cyp2w1, Cyp4f41-ps, Cyp4x1, Cyrib, Cyth4, D130043K22Rik, D16Ertd472e, D330050G23Rik, D630003M21Rik, D630045J12Rik, Dapk1, Dapp1, Dbi, Dbp, Dcaf1, Dcaf17, Dcakd, Dcph1, Ddb2, Ddx19b, Ddx20, Ddx23, Ddx3y, Ddx4, Ddx43,
Def8, Dennd10, Dennd1b, Dennd2d, Dennd4a, Desi1, Dgka, Dgkz, Dhodh, Dhrs3, Dhx16, Dhx34, Dhx38, Dhx57, Dhx58, Dhx8, Dimt1, Dio2, Dipk1a, Dkkl1, Dlat, Dlgap5, Dmtf1, Dmxl2, Dnah1,
Dnaja1, Dnajc12, Dnajc14, Dnajc3, Dnajc8, Dnal1, Dnase2a, Dnlz, Dnm2, Dnttip2, Dok2, Dok3, Dop1a, Dop1b, Dpagt1, Dpcd, Dph3, Dph5, Dpp8, Dpy30, Dpysl2, Dr1, Drc2, Drc8, Drosha,
Dstyk, Dtnb, Dtx3, Dus3l, DUSP13, Dusp23, Dync2i1, Dync2i2, Dynll1, Dynlrb1, Dynlt4, Dyrk1a, E130102H24Rik, E130114P18Rik, E130304I02Rik, E2f2, Ebf1, Ech1, Eci3, Ecsit, Ect2, Edem1, Edrf1, Eed, Eef1e1,
Eef2k, Egln2, Egr2, Egr3, Ehbp1, Eid1, Eif1, Eif1a, Eif1ad, Eif3c, Eif3d, Eif3k, Eif4a3, Eif4e, Eif4ebp1, Eif4h, Eif5a, Elane, Elf3, Ell, Elobl, Emc9, Emp1, Enthd1, Entrep3,
Epb41l5, Epc1, Epor, Erap1, Erbb3, Ercc6l, Ergic1, Erlin2, Erv3, Esp38, Ess2, Esyt2, Etohd2, Ets1, Ets2, Etv4, Evi5, Exd2, Exosc1, Exosc10, Exosc8, Ext2, Extl1, Extl2, Eya3,
F420014N23Rik, Fam111a, Fam117a, Fam117b, Fam131a, Fam13b, Fam174c, Fam185a, Fam199x, Fam216a, Fam219b, Fam222b, Fam234b, Fam78a, Fam98a, Fars2, Fbxl22, Fbxo10, Fbxo30, Fbxo34, Fbxo36, Fbxo42, Fbxo43, Fbxo47, Fbxw9,
Fcgr3, Fchsd2, Fcna, Fdps, Fem1b, Ferry3, Fes, Fgf11, Fgfr1op2, Fhdc1, Fhip1b, Fhl3, Fig4, Fignl1, Firre, Fkbp14, Fkbp7, Fkbp9, Fli1, Flicr, Fndc3a, Fnip1, Focad, Foxj3, Foxo1,
Foxp4, Foxr1, Frat1, Frg1, Frs2, Fut4, Fxn, Fxr2, Fyb1, Fzd7, G530011O06Rik, Gabarapl1, Gadd45b, Gadd45g, Azin2, Galnt7, Galr2, Gapvd1, Garem2, Garin2, Gata3, Gatc, Gbp11, Gbp3, Gbp7,
Gch1, Gclc, Gdi2, Gdpgp1, Gemin2, Gemin6, Gemin7, Gfi1, Gfm2, Gga2, Ggact, Ggps1, Ggt5, Gimap3, Gimap9, Gin1, Gins1, Gk, Glg1, Glo1, Glt6d2, Glud1, Gm10432, Gm10789, Gm11437,
Gm11627, Gm11696, Gm11944, Gm12191, Gm13363, Gm13375, Gm13483, Gm14634, Gm15708, Gm15772, Gm15787, Gm16023, Gm1653, Gm16894, Gm16973, Gm17801, Gm19345, Gm19705, Gm20063, Gm20199, Gm20257, Gm20337, Gm2a, Gm5069, Gm527,
Gm5464, Gm5766, Gm6525, Gm6981, Gmeb1, Gmfg, Gna13, Gnai3, Gnb1l, Gnb2, Gnl3, Gnmt, Golga3, Golm1, Golph3, Golt1b, Got1l1, Got2, Gpat3, Gpatch11, Gpbar1, Gpi1, Gpkow, Gpn3, Gpr155,
Gpr183, Gpr19, Gpr35, Gpr84, Gpx8, Gramd1a, Grcc10, Grik4, Gripap1, Gsdmd, Gse1, Gskip, Gstt2, Gtf2h2, Gtf2i, Ngb, Gypc, H1f8, H2-Ea, H2-Ob, H2ac10, H2ac6, H2az1, H2bc3, H2bc4,
H3c3, H4c8, Hacd3, Hacd4, Hacl1, Hapstr1, Hcar2, Hdac8, Heatr5b, Heg1, Helb, Helz, Helz2, Hemgn, Herc4, Hexim2, Hif1a, Hint2, Hip1r, Hlcs, Hlx, Hmg20b, Hmgn5, Hnrnpf, Hnrnph1,
Hnrnpl, Hnrnpu, Hnrnpul1, Hnrnpul2, Homez, Hotair, Hoxc5, Hoxd8, Hpf1, Hrh4, Hs6st1, Hsd17b10, Hsd17b12, Hsp90ab1, Hspa13, Hspa4, Hyal3, Hyi, I730030J21Rik, I830077J02Rik, Dap, Ifna13, Ifnar1, Ifrd1, Ifrd2,
Ift122, Ift70a2, Ift80, Iho1, Il13, Il18r1, Il1rap, Il23a, Il27ra, Il3ra, Il4, Il7, Ilf2, Ilf3, Ilk, Immp2l, Immt, Imp4, Ing3, Ing4, Inhbc, Inhca, Inip, Ino80, Ino80d,
Ino80dos, Inpp4a, Inpp5f, Ints13, Ints8, Ipo11, Ipo8, Iqcg, Isca1, Isoc2b, Ist1, Itga5, Itgb1, Itm2b, Itpka, Itpkb, Itprid2, Itsn2, Ivns1abp, Izumo4, Jade2, Kars1, Kat2a, Kat2b, Katnal2,
Kbtbd2, Kbtbd7, Elk3, Kcnk6, Kctd3, Kdg4, Kdm1b, Kdm3a, Kdm4a, Kdm4d, Kidins220, Kif11, Kif13b, Kif16b, Kif23, Kif4, Kiz, Klf1, Klhdc10, Klhl11, Klhl24, Klhl28, Kmt5a, Kntc1, Kpna1,
Kpna2, Kpna7, Krt222, Kyat1, L3mbtl3, Lag3, Lamp2, Lamtor3, Las1l, Lbr, Lclat1, Lcmt2, Lcp2, Leo1, Leprotl1, Letm2, Lgals4, Lgals6, Lgi1, Limk2, Lins1, Lipe, Litaf, Llgl1, Lmf1,
Lmf2, Lmo4, Lmtk2, Lncbate10, Lnx2, LOC100504608, LOC100504703, LOC666331, Lockd, Lpin2, Lpxn, Lrig2, Lrmda, Lrp2bp, Lrp6, Lrpap1, Lrrc1, Lrrc46, Lrrc49, Lrrc73, Lrrk1, Lrrn4cl, Lsg1, Lsm1, Ltap1,
Ltb4r1, Ltk, LTO1, Luc7l, Luc7l2, Luzp1, Ly96, Lyl1, Lyn, Lyrm4, Lysmd3, Lyzl6, Lztfl1, Mad2l1, Mad2l1bp, Madd, Maea, Magea13, Magt1, Manbal, Manea, Map2k6, Map2k7, Map3k2, Map3k3,
Map4k1, Mapda, Mapkbp1, Marchf7, Marchf8, Marveld1, Mast1, Mbd4, Mbnl1, Mbnl2, Mbnl3, Mbtps2, Mcat, Mccc1, Mccc1os, Mcm3, Mcm3ap, Mcmbp, Mcoln3, Mcph1, Mcts1, Mdp1, Med14, Med18, Med6,
Melk, Mettl1, Mettl14, Mettl17, Mettl27, Mettl4, Mettl8, Mex3c, Mga, Mgarp, Midn, Mier3, Mif4gd, Miga2, Milr1, Mims2, Mindy2, Mindy3, Mir132, Mir152, Mir1894, Mir1897, Mir192, Mir1931, Mir1938,
Mir1956, Mir199b, Mir207, Mir30a, Mir3101, Mir3108, Mir503hg, Mir5122, Mir615, Mir700, Mir713, Mirlet7g, Mitd1, Mkks, Mkrn2os, Mlec, MLL2, Mllt3, Mlxip, Mmadhc, Mmp14, Mnd1, Mns1, Mob3a, Mob4,
Morc3, Morf4l1, Morrbid, Mphosph8, Mppe1, Mpzl1, Mrfap1, Mri1, Mrpl1, Mrpl10, Mrpl30, Mrpl32, Mrpl48, Mrpl52, Mrpl9, Mrps17, Mrps24, Msh2, Msl1, Msrb3, Mt1, Mta3, Mthfs, Mthfsl, Mtif3,
Mtmr6, Mxi1, Myadm, Myh10, Myo19, Mzf1, Naa16, Naa20, Naa25, Naa30, Naa50, Nadk, Naglu, Nanos2, Nanp, Napa, Nasp, Nat10, Nbdy, Nbr1, Ncaph2, Ncf1, Ncoa4, Ncor2, Ndel1,
Ndfip1, Ndfip2, Drg1, Ndufa1, Ndufa3, Ndufaf7, Necap1, Nedd4l, Nek9, Nenf, Neu1, Nfat5, Nrf1, Nfx1, Nfxl1, Nhp2, Nicn1, Nipsnap2, Nkrf, Nktr, Nlk, Nme4, Nme7, Nmnat3, Nmrk1,
Nmt1, Nnt, Nob1, Myc, Nol7, Nol8, Nono, Nop58, Nova1, Npepps, Nphp1, Nploc4, Cnp, Nptn, Nr0b2, Nr1h3, Nr2f6, Nr3c1, Nr3c2, Nrbf2, Nrm, Nsa2, Nsd3, Nsun4, Ntf5,
Nuak2, Nub1, Nubp2, Nubpl, Nudt4, Nup133, Nup98, Nxn, Nxnl1, Nxt1, Oas1b, Oas1c, Oasl2, Obi1, Ocel1, Ocrl, Ogt, Oma1, Opn3, Oprl1, Or10aa1, Or10ad1c, Id3, Or5a3, Or5m3b,
Or8s8, Orc1, Ormdl3, Osbpl8, Oscar, Ostf1, Otud4, Otud7b, Oxa1l, Oxnad1, Oxsr1, P2rx7, Pacsin2, Pak2, Pals1, Pals2, Pan3, Parl, Parn, Parp2, Patz1, Pbrm1, Pbx4, Pbxip1, Pcbd2,
Pcbp1, Pcbp2, Pccb, Pcdhb18, Pcdhb22, Pcdhgc5, Pcnx2, Pcnx4, Pcx, Pdcd4, Pdgfrb, Pdia3, Pdia6, Pdk1, Pdpr, Pds5b, Pdxp, Pdzd11, Peg12, Peli1, Pes1, Pex11b, Pex11g, Pex19, Pex5,
Pf4, Pfdn5, Pgam1, Pgam5, Pgd, Pgrmc1, Phc1, Phf12, Phf20l1, Phf21a, Phf6, Phf8, Phgdh, Phip, Phka2, Pierce2, Pif1, Pigp, Pigv, Pigw, Pik3c3, Pik3cb, Pik3cg, Pik3r6, Pim2,
Pin1rt1, Pip5k1c, Pisd, Pisd-ps1, Pisd-ps2, Pisd-ps3, Piwil4, Pja1, Pja2, Pkd2l2, Pkig, Pknox1, Pla2g6, Platr22, Plbd2, Plcl2, Plekha2, Plekha4, Plekha6, Plekhf2, Plin3, Plod3, Plpp1, Plrg1, Plxnd1,
Pmaip1, Pmm2, Pmvk, Pnkp, Pnldc1, Pnp, Pnpla8, Poc1a, Poc1b, Pole2, Polg2, Poll, Rpa2, Polr2h, Polr2i, Polr2k, Polrmt, Pop4, Pou2f1, Ppard, Ppcdc, Ppfia1, Ppip5k2, Ppm1d, Ppm1g,
Ppm1k, Ppp1r15a, Ppp1r16a, Ppp2cb, Ppp2r1b, Ppp2r5b, Ppp2r5d, Ppp6r2, Pptc7, Prdm1, Prelid3a, Prkacb, Prkag1, Prkar1a, Prkcd, Prpf19, Prpf3, Prpf38a, Prpf38b, Prpf39, Prpf4, Prpf4b, Prpsap2, Prr12, Prr13,
Prrc1, Prrc2a, Prss43, Prss48, Prss8, Psg16, Psma1, Psma2, Psma3, Psmb6, Psmc6, Psmd12, Psmd14, Psmd7, Pspc1, Psph, Ptbp3, Ptk2, Ptp4a1, Ptp4a2, Ptpmt1, Ptpn22, Ptprc, Ptprcap, Ptprj,
Ptrh2, Pttg1, Pum1, Pus1, Pycard, Pym1, Qki, Qng1, Qrich1, Qsox2, RAB1, Rab11b, Rab13, Rab21, Rab28, Rab38, Rab5b, Rab6a, Rab9, Rad23b, Rad51ap1, Rad51c, Rad9b, Ralbp1, Ralgapa1,
Ralgps1, Raly, Ranbp1, Rap2c, Rapgef6, Rara, Rasa3, Rasd1, Rb1, Rbck1, Rbm11, Rbm12b2, Rbm27, Rbm41, Rbm45, Rbm5, Rbms2, Rbmx, Rc3h1, Rcan3, Rcbtb1, Rcc2, Rccd1, Rcn2, Rdh10,
Rdm1, Recql, Redrum, Rell1, Reps2, Rere, Retreg2, Rex1bd, Rexo2, Rffl, Rfwd3, Rfx2, Rfx3, Rgs1, Rhbdf2, Rhobtb2, Rhot1, Riiad1, Rilpl2, Riok1, Rlim, Rmdn3, Rmnd1, Rnase6, Rnaseh2a,
Rnf10, Rnf111, Rnf113a1, Rnf114, Rnf121, Rnf125, Rnf13, Rnf135, Zfp36, Rnf146, Rnf167, Rnf17, Rnf170, Rnf181, Rnf2, Rnf25, Rnf5, Rnf6, Rnft1, Rngtt, Rock2, Ropn1l, Rp9, Rpl10, Rpl13,
Rpl26, Rpl27, Rpl30, Rpl35a, Rpl36, Rpl39, Rpl41, Rpl5, Rpl6, Rpl7, Rpp21, Rpph1, Rprd2, Rps10, Rps15a, Rps26, Rps29, Rps6ka3, Rps6kb1, Rps8, Rptor, Rrm1, Rrm2b, Rrp8, Rsph9,
Rsrc2, Rtf2, Rtraf, Runx1, Runx3, Rxfp3, Rxylt1, Rybp, S100a4, S100pbp, S1pr1, Sae1, Samd1, Samd9l, Samhd1, Samsn1, Sap30, Sapcd2, Sarm1, Sat1, Sbds, Sbf1, Scaf8, Scamp3, Scara5,
Scarb1, Scarna17, Scd4, Scmh1, Scn3a, Sdf4, Sdsl, Sec14l1, Sec23a, Sec24c, Sec31b, Selenot, Sema3c, Senp6, Senp8, Sephs1, Septin1, Serinc3, Serpinb9, Serpinb9b, Sertad1, Setd3, Setd6, Setd7, Setdb2,
Setmar, Sfmbt1, Sfpq, Sfxn1, Sgk3, Sgo2a, Spp1, Sh2b3, Sh3bgrl, Sh3bp5l, Sh3kbp1, Shld2, Shmt1, Shpk, Siae, Sik2, Sipa1l1, Sirt3, Sirt4, Six6, Skic8, Slamf1, Slc16a1, Slc18a1, Rfc1,
Slc20a2, Slc25a11, Slc25a14, Slc25a20, Slc25a3, Slc25a38, Slc26a10, Slc2a3, Slc30a1, Slc30a5, Slc30a7, Slc35b1, Slc35b4, Slc35d2, Slc36a1os, Nat2, Slc38a2, Slc39a14, Slc39a2, Slc39a6, Slc43a1, Slc43a2, Rft1, Slc68a1, Slc6a21,
Slc7a11, Slc7a3, Slc7a5, Slc8b1, Slc9a1, Slc9a8, Slc9b1, Slfn5, Slk, Slu7, Slx1b, Slx4ip, Smad7, Smarcc2, Smarcd2, Smc4, Smco1, Smg7, Smg9, Smim13, Smim3, Smpd1, Smyd3, Snf8, Snhg17,
Snhg5, Snora2b, Snord15b, Snord55, Snord7, Snord99, Snrnp70, Snx1, Snx15, Snx3, Snx9, Soat1, Sod1, Sp1, Sp3, Spa17, Spata2, Spats1, Specc1, Spg11, Spin1, Spink2, Spmip3, Sppl2a, Spr,
Spry4, Spryd3, Spryd4, Spsb3, Sptan1, Sptlc2, Sqor, Sra1, Srebf1, Srfbp1, Srm, Srpk2, Srrm1, Srrm2, Srsf3, Srsf5, Srsf7, Ss18l2, Ssb, Ssbp4, Sstr2, St8sia4, Stag1, Stag2, Stam,
Stamos, Stard6, Stat5a, Stat5b, Steep1, Stim1, Stim2, Stip1, Stk25, Stk32a, Stk36, Stk38, Stk38l, Stmn1, Stoml1, Strada, Strn3, Stx11, Stx16, Stx2, Stx7, STXBP3A, Suco, Sugp2, Sumo1,
Sumo2, Supt5, Suz12, Swsap1, Syap1, Syngr4, Synj1, Tacc1, Taco1, Taf1, Taf12, Taf13, Taf1d, Taf4, Taf4b, Taf6, Tafa2, Tagln2, Tango6, Tarbp2, Tasl, Tatdn2, Tbc1d10b, Tbc1d9b, Tbcb,
Tbcc, Tbl1xr1, Tbx15, Tcea2, Tceanc, Tcf12, Tcof1, Tctn1, Tdrd3, Tdrp, Tead2, Tent2, Tent5a, Terc, Terf2, Terf2ip, Tex14, Tex2, Tex30, Tfap4, Tfg, Tfr2, Tfrc, Thap3, Thap4,
Thbs3, Themis2, Thoc3, Thrap3, Ticam1, Tigar, Timcc, Timm13, Timmdc1, Timp4, Tiprl, Tjap1, Tjp3, Tk2, Tle3, Tln1, Tlr6, Tm4sf5, Tm7sf3, Tm9sf3, Tmcc2, Tmed7, Tmem100, Tmem102, Tmem106a,
Tmem143, Tmem150cos, Tmem164, Tmem165, Tmem168, Tmem18, Tmem185b, Tmem186, Tmem221, Tmem231, Tmem242, Tmem33, Tmem41b, Tmem50b, Tmem59, Tmem64, Tmem67, Tmem82, Tmem88, Tmod3, Tmx3, Tnfaip8, Tnfrsf12a, Tnfrsf26, Tnfsf9,
Tnip3, Tnk2, Tnp2, Tnpo1, Tnpo2, Tnpo3, Tnrc6a, Tob2, Togaram1, Togaram2, Tomm22, Tor1aip1, Tor1aip2, Tpm3, Tpmt, Tprg1l, Tpx2, Traf6, Trafd1, Tram1, Trap1, Trap1a, Trappc9, Trcg1, Trdmt1,
Treml4, Trerf1, Trhr2, Triap1, Trib2, Trim10, Trim34a, Trim35, Trim37, Trim55, Trim58, Trim59, Trim8, Trip12, Trmt2a, Trnau1ap, Trnt1, Trpc2, Trpm7, Trpv2, Tsc22d3, Tsen15, Tsg101, Tspan13, Tspan17,
Tspan31, Tspan8, Tspo, Tspo2, Tspyl2, Tstd1, Ttc17, Ttc19, Ttc27, Ttc28, Ttc3, Ttc7, Ttc9c, Ttll5, Ttll6, Tuba1a, Tuba1c, Tubd1, Tuft1, Tulp4, Tut7, Txlna, Txlng, Txndc12, Txndc15,
Txnl4b, Tyk2, Tyw1, Uba1, Uba5, Uba7, Ubald1, Ubap2l, Ubc, Ube2a, Ube2e3, Ube2f, Ube2i, Ubl3, Ubl7, Ublcp1, Ubn2, Ubr1, Ubr2, Ubtd2, Ubtf, Ubxn1, Uck1, Uckl1, Ulk2,
Unc119, Upp1, Uqcc5, Uqcrq, Urm1, Usb1, Usf2, Usf3, Usp1, Usp10, Usp15, Usp2, Usp28, Usp32, Usp33, Usp4, Usp45, Utp14a, Utp25, Utp6, Uty, Vapa, Vcf2, Vcp, Vegfd,
Vgll4, Vhl, Virma, Vma22, Vmp1, Vps26c, Vps29, Vps37b, Vps41, Vps54, Vps72, Vta1, Was, Washc1, Wbp1l, Wdfy1, Wdfy2, Wdfy3, Wdr1, Wdr37, Wdr45, Wdr47, Wdr6, Wdr75, Wdr91,
Wee1, Wfikkn1, Wipf2, Wsb2, Wtap, Wwp1, Wwp2, Xiap, Xk, Xpot, Rad51, Xrcc5, Xrcc6, Yars1, Ybey, Ydjc, Yipf4, Yju2, Ypel1, Ywhag, Ywhaz, Zbtb1, Zbtb14, Zbtb24, Zbtb25,
Zbtb43, Zbtb45, Zbtb7a, Zbtb9, Zc3h14, Zc3h6, Zc3hc1, Zcchc10, Zcchc8, Zdhhc16, Zdhhc17, Zdhhc5, Zeb2, Zfand1, Zfat, Zfp1, Zfp1004, Zfp101, Zfp119a, Zfp157, Zfp182, Zfp202, Zfp207, Zfp217, Zfp251,
Zfp27, Zfp275, Zfp280b, Zfp282, Zfp30, Zfp319, Zfp345, Zfp362, Zfp384, Zfp39, Zfp395, Zfp40, Zfp428, Zfp438, Zfp472, Zfp507, Zfp512, Zfp599, Zfp606, Zfp607a, Zfp608, Zfp61, Zfp664, Zfp672, Zfp719,
Zfp790, Zfp809, Zfp81, Zfp942, Zfp943, Zfp948, Zfp952, Zfp964, Zfpl1, Zfta, Zfx, Zfyve16, Zfyve27, Zkscan3, Zmat1, Zmiz2, Zmym4, Zmym5, Zmynd11, Znhit1, Zscan26, Zswim7, Zw10, Zyg11a, Zyx
